Organism: Homo sapiens
Source: CellMarker 2.0
Tissue: Colorectum
Condition: Colorectal Cancer

Marker genes (1):
- PECAM1 (platelet and endothelial cell adhesion molecule 1): reported as CD31; experiment (PMID 35177584)

Cell type: Endothelial cell, Colorectum, Colorectal Cancer
Cell Ontology: CL:0000115
Papers: Nanog mediated by FAO/ACLY signaling induces cellular dormancy in colorectal cancer cells. Cell death & disease 2022 (PMID 35177584)
